Organism: Homo sapiens
Source: miEAA, NPInter mature

microRNAs (1):
hsa-miR-9-3p

microRNA set: C14orf119
